Organism: Homo sapiens
Source: KEA3, BioGRID 2021 library
Content: binding partners from BioGRID

Interacting proteins (13):
GATAD2B, TNNT1, POLDIP3, SNRNP35, DMAP1, ATXN7L2, SMAD3, CRY2, EXOSC2, MBD3L2, C1orf105, NOTO, AIMP2

Kinase: SBK3 (SH3 domain binding kinase family member 3)
